Phenotype: Intermittent claudication
Species: Homo sapiens
Database: Human Phenotype Ontology gene annotations
Description: Intermittent claudication is a symptom of peripheral arterial occlusive disease. After having walked over a distance which is individually characteristic, the patients experience pain or cramps in the calves, feet or thighs which typically subsides on standing still.
Identifier: HP:0004417
Parent terms: is a Abnormal arterial physiology

Genes with this phenotype in their diseases (11):
- ABCC6 (ATP binding cassette subfamily C member 6): Pseudoxanthoma elasticum (ORPHA:758, frequent); autosomal recessive inherited pseudoxanthoma elasticum (OMIM:264800, 2/26)
- AEBP1 (AE binding protein 1): Ehlers-Danlos syndrome, classic-like, 2 (OMIM:618000, 1/1)
- AGXT (alanine--glyoxylate aminotransferase): primary hyperoxaluria type 1 (OMIM:259900)
- ENPP1 (ectonucleotide pyrophosphatase/phosphodiesterase 1): Pseudoxanthoma elasticum (ORPHA:758, frequent)
- HLA-B (major histocompatibility complex, class I, B): Takayasu arteritis (ORPHA:3287, frequent)
- IL12B (interleukin 12B): Takayasu arteritis (ORPHA:3287, frequent)
- JAK2 (Janus kinase 2): Polycythemia vera (ORPHA:729, occasional)
- MLX (MAX dimerization protein MLX): Takayasu arteritis (ORPHA:3287, frequent)
- NT5E (5'-nucleotidase ecto): hereditary arterial and articular multiple calcification syndrome (OMIM:211800, 5/5)
- XYLT1 (xylosyltransferase 1): autosomal recessive inherited pseudoxanthoma elasticum (OMIM:264800, 2/26)
- XYLT2 (xylosyltransferase 2): autosomal recessive inherited pseudoxanthoma elasticum (OMIM:264800, 2/26)
